Organism: Mus musculus
Source: ChIP-Atlas target genes
Method: ChIP-seq peaks within 1 kb of the transcription start site, averaged over public experiments; at most 1,000 genes are listed

Genes ranked by mean peak score (1000):
Ap1s1 Mapkapk5 Asmt Ankle2 Rabl2 Taf9 Rad17 Ak6 Ctcf Trap1 Sspn Ap1g1 Tbck Aimp1 Dffb Cep104 Kmt2d Pxk Tsn Cenpu Cpsf1 Rptor Psmd12 Actl6b Mtg1
Mrpl44 Eps15 Dus2 Ddx28 Anapc10 Abce1 Nme6 H4c12 Rpl9 Lias Uba2 H4c11 Supv3l1 Dpy19l4 Cacng2 Opa1 Scrib Polr3f Dzank1 Rbbp5 Washc1 Insr Oasl1 Wdr70 Tcte3
Dynlt2a2 Dynlt2a3 Kansl3 Drg2 Ermardl1 Cct4 Tbcd Psmb2 Ppil4 Asah1 Urb2 Taf5l Sema6a Rps27a Gtpbp10 Clhc1 Rnf166 Ctu2 5730455P16Rik S100a10 Tob2 Rbl2 Acsf3 Msmo1 Haspin
Opn3 Phyhipl Zfp560 Kmt2c Trp53rkb Ermard Nup153 Tti2 Chmp6 Spp1 Pde8a Kat6a Tex2 Mtmr10 Ermardl2 Yars1 S100pbp Cdh10 Rpl22 Rwdd1 Tmem132a Ufm1 Trip4 Atg101 Gtf3c4
Ddx31 Klhdc4 Zfhx3 Cstf1 Aurka Gins3 Nfat5 Calm1 Maneal Sfi1 Rnf7 Fyco1 B4galt7 H4f16 Idh1 Vps72 Pex3 Adat2 Snrpc Ccdc88a Hmgcs1 Eif2b3 Dhrs13 Ncln Lrrc59
Thoc1 Prdm15 Bcam Lrpprc Ccdc57 Mphosph10 Mcee Hspa9 Sqle Gale Esco1 Dgat1 Casz1 H4c8 Tmed2 Mettl25 Med6 Clptm1l Ccdc59 Ndufa10 Tcea1 Gtf3c3 Ppat Pcbp1 Paics
Cdc16 Polr1has Polr1h Gpatch8 H4c9 Rubcn Fyttd1 Pipox Lamp1 Jrk Zfp335 Inafm2 Wdr4 Mrpl21 Ighmbp2 Nme1 Rpl35a Iqcg Mrpl30 Mitd1 Wwc2 Tsfm Srebf2 Snx17 Eif2b4
Slc9d1 Dcun1d2 Fbxo15 Idi1 Champ1 Zfp819 Tfrc Brca2 Rrp1 Proser1 Nhlrc3 Snrpd1 H4c3 Xpnpep3 St13 Gtf2h3 Eif2b1 Ints10 Cbx5 Adnp Snrpa1 Rab5if Aasdh Hdhd3 Fam53c
Usp10 Rnf141 Rif1 Mapkbp1 Smg8 Gpcpd1 Cyp51 Nup133 Atxn7l2 Glra1 Fra10ac1 Palld Dnajc16 Coq2 G2e3 1700008O03Rik Harbi1 Atg13 Mrpl12 Urod Hectd3 Got2 Xtbd1 Polr3b Rps12
Wdr36 Mvk Mmab Kcnj4 Rexo1 Rrp1b Gtf2f2 Sppl2a Cox5a Mast1 Fut10 Cdc73 Ppp4r3a Cmss1 Mrpl39 Ndufs7 Skic8 Pemt Snx18 Ndufaf5 Esf1 Tbrg4 Prickle1 Vamp4 Pten
Sec24b Rbm34 Exoc2 Taco1 Heatr5a Atf6 Srrd Oas1g Hps4 Cenps Nudt15 Fitm2 Zfp609 Sphk2 Sod2 Rpl18 Dcaf10 Anxa11 Atp6v1h Dnajc19 Wdr25 Wars1 Vps13d Slc10a7 Sde2
Rbmxl1 Colgalt1 Aacs Dcp1a Nup54 Ttc4 Cltc Ube2j2 Susd6 Scamp1 Usp3 Rap2b H4c14 Eapp Ppp2r5b Fancd2 Emc3 Svop Rab33b Gne Pabpc1 Clcn7 Foxh1 Cdiptos Cdipt
Rbpj Zfp276 Vps9d1 Poldip3 Hdgf Cenpe Ssna1 Anapc2 Slc9a1 Ranbp6 Ranbp2 Map2k7 Ilf2 Slc39a13 Ropn1l Zdhhc3 Mmadhc Exosc7 Noc4l Ddx51 Ufl1 Nvl Gpam Vps4a Mpp2
Tbl1xr1 Eftud2 Dnaaf19 H4c6 Zfat Tmem222 Mettl1 Eef1akmt3 Dnajc11 Gorab Cbx8 Ptpn3 Cdk5rap1 Ncbp2 Gm10406 Ncbp2as2 Zyg11a Rlf Rnf187 Mettl9 Frg2f1 Foxj3 Prr14l Prmt7 Dhx30
Klhl20 Rad54l2 Ccdc107 Usp35 Pus10 Kctd21 Dnaaf10 Pno1 Med23 Nat10 Chlsn H4c18 Anapc7 Wsb2 Npas4 Flywch1 Tdrd12 Gabpb2 Cdk7 Itpka Insig1 Actr10 Tnpo1 Rab1a Phyh
Pet117 Kat14 Gpx1 Arih1 Rpl23 Tmem39a Usp12 Hexa Slc33a1 Ndufs3 Kbtbd4 Eif4h Rab12 Cluh Mrps18c Mkrn2 Helq Vangl2 Eif2b5 Srp68 Ttc14 Lonp1 Catsperd Stx8 Pcca
Cfap52 Elp1 Atg4c Abitram Hlf Timm44 Pomt1 Tomm20 Pdp2 Boll Sepsecs Gtf3c6 Zcwpw2 Calu Azi2 Uchl5 Ro60 Aaas Ncam1 Ikzf5 Eif4e2 Acadsb Phf20l1 Guf1 Gmfb
Snx15 Nfyc Abl1 Mrpl1 Tubgcp6 Wdr31 Zfp786 Trappc9 Psph Mtif3 Mterf4 Hbp1 Cct6a Tex14 Secisbp2l Nol3 Golga7b Clcn3 Mtbp Mrpl13 C87436 Vars1 D17H6S56E-5 Secisbp2 Polb
Mrps2 Mfap3l Ep400 Tsen15 Akap19 Mcf2l Klf11 Psma1 Tmem203 Tbp Ndor1 Man1b1 Sar1b Nsfl1c Mtf2 Mib2 Ddost Trp53rka Srp19 Tmbim4 Sptan1 Kcnq3 Kif2c Plekha8 Rpp14
Nudt17 Htd2 Efcab14 Cited2 Plch1 Endov Ddx56 Bod1l Tyw3 Ipo13 H3c6 Cryz Braf Wasl Ppig Mrps31 Gcnt2 Letmd1 Kctd5 Syp Smarca5 Mrm3 Glod4 Foxk2 Mrpl11
Zfp268 Gorasp2 Tbc1d7 Naf1 Wdr45b Plekhg4 Nudt9 Sgms1 Pelp1 Ndufa5 Asb15 H4c4 Fam227b Dtwd1 Knl1 Tatdn3 Nsl1 Mia2 Mmaa Kras Gjc1 Cops8 Bola3 Taf11 Mterf1a
Mrpl19 Emc7 Wwp1 Senp5 Stx18 Stx16 Stk38 Oplah Kdm3b Hps5 Gtf2h1 Adck5 Ddx50 Slc35b1 Psmg3 Ywhae Urgcp Tmem167b Stat3 Scg3 Dnttip2 Ptcd2 Ndufc2 Ndufab1 Mrps27
Lrp12 Kdm5b Ssbp2 Dot1l Snx12 Ube2z Def8 Tma16 Sec13 Rrm1 Fbxw8 Arl8b Ppp4r3b D5Ertd579e Zcchc4 Uevld Rgcc Odc1 Chchd1 Sptbn1 Get1 Mrpl20 Hormad1 Crtc1 Cdc42bpb
Wbp4 Elf1 Ccdc194 Akt2 Nlgn2 Cenpw Wdr41 Por Mt1 Birc2 Gls Trpm7 Arl6ip5 Abca3 Abca17 Tars2 Fbxw11 Bicd1 Srek1ip1 Smn1 Rps19bp1 Cwc27 Pigg Mapk9 Irf2bpl
Ypel1 Mtmr6 Cecr2 Uspl1 Stag3 Scaf1 Gpc2 Exd1 Chp1 Trmt5 Slc38a6 Rpl5 Mnat1 Zfp518a Psmd3 Pinx1 Fdx1 Mtres1 Mterf1b Hinfp Epg5 Ano8 AW549877 Chordc1 Zfp280d
Vps36 Tpp2 Acyp2 Vmn2r4 Tmem97 Sntb2 Msh6 Alkbh3 Adat1 Utp23 Fahd2a Dnaja2 Ctnnb1 Zmym6 Ybey Rapgef1 Nabp2 Mcm3ap Rpl27 Zpbp Rgl2 Mien1 Lnpep Itgb1 Zfp521
Myo10 Ift52 Xpot Tjp3 Nek1 Mrps21 Arl15 Zfp738 Klhl34 Rdm1 Prss50 Fstl5 Blmh Tafa5 Myrf Fbxo27 Fabp3 Ankrd6 Utp3 Sugp2 Piezo1 Klf16 Erlin2 Armc6 Tsku
Pcnp Cpsf6 A930018P22Rik Rims2 Tspan4 Triap1 Rnf139 Polr2l Gatc Golga4 Gm14393 Faf1 Coa8 Banp Bag5 Brpf1 Ube2i Sos1 Palb2 Lig4 Dctn5 Abhd13 Ubr5 U2surp Cep78
Polr2a Hsp90ab1 Dis3l2 Ddx19b Acp2 Uqcrfs1 Pskh1 Kdm8 Etfbkmt Cnot6 Ubqln1 Ptcd1 Csrnp3 Cpsf4 Atad2 Rbm18 Pigc Mrrf Btbd8 4930558K02Rik Rhobtb3 Eif3e Terf2 Dstyk Dimt1
Arfgef1 Ltbp2 Commd2 Tab1 Morf4l1 Slc25a32 Dcaf13 Cryzl2 Trabd Ptp4a2 Unc13a Rps27l Nmnat1 Lzic Hbs1l Htr5a Nanog 4921524J17Rik Ube3c Txnrd2 Orc5 Mpv17l2 Comt Xrn1 Spryd3
Afg2a Pop4 Nudt6 Rbmxl2 Hs6st1 Cacng3 Amdhd2 Syngr1 Snx5 Romo1 Nfs1 Mgme1 Med4 Setd1a Ndc1 Copb1 Chd9 Bdnf Pold3 Slc25a4 Vamp1 Pdcd5 Fmc1 Ccdc126 Adam5
Zscan22 Xylb Cdk11b Calm3 Ywhag Wiz Gm13290 Gm13289 Gm13285 Coq9 Ciapin1 Caap1 Api5 Tbc1d14 Fam8a1 Srsf11 Pabpc4 Mtif2 Ascc3 Washc5 Rtn4 Nsmce2 Gss Gsr Gnb1
Rps23 Lrr1 Tlk2 Rmi1 Hnrnpk Get4 Atp5mc2 Ankrd46 Bnip1 Smc2 Hemk1 Dennd2c Tbrg1 Stoml2 Gnb2 Trim59 Arf4 Zfp868 Atf7 Xxylt1 Synj1 Sugct Mplkip Ist1 Zfp729a
Tsnax Spring1 Spire2 Rnft2 Cacnb3 Bms1 Mfsd1 Zfp341 Pus1 Pex14 Golga1 Eprs1 Edc4 Dus4l Cog5 Nrsn2 Ndufs4 Ptges2 Nudcd3 Cutc Cox15 Mrps15 Magoh Gadd45g Abhd10
Cpe Azin1 Zfp90 Rbm22 Ifitm7 Hspe1 Hspd1 Bmerb1 Zfp964 Ddx52 Zfp217 Snapc2 Rictor Prrc1 Ppil3 Osbpl1a Nif3l1 Tmem181a Rab23 Phc1 Map3k12 Ddx47 Cerkl Tirap Ift46
Fbxo5 Dctn6 Arid3a Mrps23 Dmap1 Snapin Rad1 Ddhd2 Brix1 Wtap Tmem65 Sema5b Sc5d Nploc4 Ccdc14 Ythdf2 Syce2 Cr1l Atl3 Zfp398 Zdhhc1 Usp44 Tmem134 Pcid2 Fam149b
Ecd Cul4a Aip Wdr59 Rfc4 Pdpr Ndufaf1 Larp4 Ccnl1 Anks3 Dnaaf8 Wdr43 Tjp2 Phf14 Coxfa4 Nob1 Hspb9 H4c17 Gja10 Cipc Sdc4 Sav1 Mcrip2 Magi1 Gm3667
Cycs Cebpa Dync1li2 Rtel1 Mtrex Map1a Gnpda1 Dhx40 Dhx29 Ddx18 Chrnb2 Cfap298 Atg7 Ywhaq Psmd9 Ccna2 Ptpn21 Dnajc15 Alg10 Rbpms Fan1 Atrip Washc2 Spred1 Ndufaf4
Epb41l4b Ube4a Stra8 Seh1l Ppip5k2 Pfdn5 Mri1 Mob4 Gin1 Dhx33 Cnot1 Bbs5 Nup155 Mnt Mbd2 Leng8 Zfp597 Wdr5 Ino80 Clvs1 Slc12a4 Rac1 Ntsr2 Cmklr2 Fam163b
Dux Dph5 Top3b Tbc1d9 Stam Rab28 Ppp2cb Mdh1b Fastkd2 Zfp143 Rph3a Map2 Rabggta Echdc1 Ddx46 Trmo Stmn3 Lrrtm3 Ccnt1 Alad Ubxn1 Syn3 Slc6a16 Ppm1l N4bp2l2

Factor: Rad23b (RAD23 homolog B, nucleotide excision repair protein)
